NSC-317605
Homo sapiens, DGIdb

Targets (8):
- RAD52 (RAD52 DNA repair protein): DTC
- FEN1 (flap structure-specific endonuclease 1): DTC
- RAD54L (RAD54 like): DTC
- MEN1 (menin 1): DTC
- KMT2A (lysine methyltransferase 2A): DTC
- POLB (DNA polymerase beta): DTC
- IDH1 (isocitrate dehydrogenase (NADP(+)) 1): DTC
- EHMT2 (euchromatic histone lysine methyltransferase 2): DTC
